# lens fiber cell differentiation

Organism: Rattus norvegicus
Source: Gene Ontology annotations
Aspect: biological process
Evidence codes: IBA biological aspect of ancestor; IDA direct assay; IEA electronic annotation; IEP expression pattern; ISO sequence orthology; ISS sequence or structural similarity

The process in which a relatively unspecialized cell acquires specialized features of a lens fiber cell, any of the elongated, tightly packed cells that make up the bulk of the mature lens in the camera-type eye. The cytoplasm of a lens fiber cell is devoid of most intracellular organelles including the cell nucleus, and contains primarily crystallins, a group of water-soluble proteins expressed in vary large quantities.

Genes annotated directly (10):
- Nf2 (NF2, moesin-ezrin-radixin like (MERLIN) tumor suppressor): involved in, ISO
- Kdm5b (lysine demethylase 5B): involved in, IEP PMID:24142921
- Slc7a11 (solute carrier family 7 member 11): involved in, IEP PMID:16043861
- Tdrd7 (tudor domain containing 7): involved in, ISS; IBA; IEA; ISO
- Plaat1 (phospholipase A and acyltransferase 1): involved in, ISS
- Crygd (crystallin, gamma D): acts upstream of or within, ISO | involved in, IDA PMID:8575616
- Plaat3 (phospholipase A and acyltransferase 3): involved in, ISS; IBA; ISO
- Six3 (SIX homeobox 3): involved in, ISO
- Maf (MAF bZIP transcription factor): acts upstream of or within, ISO | involved in, IBA
- Pitx3 (paired-like homeodomain 3): involved in, IEA; ISO

Genes annotated directly: acts upstream of or within, ISO (5):
Smad3 Skil Ntrk3 Tgfb1 Fzr1

Further genes annotated to more specific terms (16):
Tbc1d20, Bfsp1, Prox2, Vim, Bfsp2, Atf4, Cryaa, Epha2, Abi2, Frs2, Tmod1, Smarca4, Fgfr2, Prox1, Crygb, Fgfr3

Identifier: GO:0070306
Synonyms: lens fibre cell differentiation
Parent terms: is a epithelial cell differentiation; part of lens development in camera-type eye
Child terms with annotated genes: lens fiber cell development (16)
